Organism: Mus musculus
Source: miEAA, GO Annotations indirect mature

microRNAs (6):
- mmu-miR-3095-3p
- mmu-miR-378a-3p
- mmu-miR-1941-5p
- mmu-miR-3069-3p
- mmu-miR-3102-3p
- mmu-miR-377-3p

microRNA set: glial cell-neuron signaling (GO:0150098)
